Therapeutic Target Database, literature-reported target

Drugs by highest clinical status
Investigative: PMID21741839C5 (inhibitor); Inhibitor 1 [Colombo et al., 2012] (inhibitor)

Function: May play some biological role in the host defense system on the mucous membrane independently of or in cooperation with other substances in airway mucous or bronchial secretions. Plays a role in the proteolytic processing of ACE2. Proteolytically cleaves and activates the human coronavirus 229E (HCoV-229E) spike glycoprotein which facilitate virus-cell membrane fusions; spike proteins are synthesized andmaintained in precursor intermediate folding states and proteolysis permits the refolding and energy release required to create stable virus-cell linkages and membrane coalescence.
EC number: EC 3.4.21.-
Class: Peptidase
Synonyms: TMPRSS11D; Human airway trypsin-like protease; HAT
Gene: TMPRSS11D
Target: Airway trypsin-like protease (TMPRSS11D)
